# cd80

Organism: Homo sapiens
Source: Harmonizome dataset GeneRIF Biological Term Annotations
Set type: biological term
Association: gene-biological term associations from literature-supported statements describing functions of genes
Measurement: association by literature curation

CD80 molecule. The protein encoded by this gene is a membrane receptor that is activated by the binding of CD28 or CTLA-4. The activated protein induces T-cell proliferation and cytokine production. This protein can act as a receptor for adenovirus subgroup B and may play a role in lupus neuropathy. [provided by RefSeq, Aug 2011] (NCBI Entrez Gene Database, 941)

Genes (30):
BCL6, CD274, CD28, CD40, CD80, CD83, CD86, CTLA4, CXCL8, FLG, HLA-DRA, HLA-DRB1, HLA-G, ICOS, IFNG, IL33, IL4, IL6, IRF1, ITGAX, NFKB1, PDCD1LG2, PRKCQ, STAT5A, STAT5B,
TLR4, TNF, TNFRSF9, TNFSF9, TSLP
